Organism: Bos taurus
Source: Gene Ontology annotations
Aspect: biological process
Evidence codes: IEA electronic annotation

Genes annotated directly: involved in, IEA (5):
- ANK2 (ankyrin 2)
- KCNA5 (potassium voltage-gated channel subfamily A member 5)
- KCNQ1 (potassium voltage-gated channel subfamily Q member 1)
- SCN3B (sodium voltage-gated channel beta subunit 3)
- SCN5A (sodium voltage-gated channel alpha subunit 5)

Further genes annotated to more specific terms (1):
KCNJ5

GO term: atrial cardiac muscle cell action potential
An action potential that occurs in an atrial cardiac muscle cell.
Identifier: GO:0086014
Parent terms: is a cardiac muscle cell action potential involved in contraction; part of atrial cardiac muscle cell to AV node cell signaling
Child terms with annotated genes: membrane depolarization during atrial cardiac muscle cell action potential (1); membrane repolarization during atrial cardiac muscle cell action potential (3)
